PTEN Regulation
Homo sapiens, miEAA, miRPathDB Reactome mature

microRNAs (79):
hsa-miR-29a-3p, hsa-miR-93-5p, hsa-miR-181b-5p, hsa-miR-494-3p, hsa-miR-20a-5p, hsa-miR-17-5p, hsa-miR-519d-3p, hsa-miR-22-3p, hsa-miR-3654, hsa-miR-143-3p, hsa-miR-29c-3p, hsa-miR-487b-3p, hsa-miR-484, hsa-miR-541-5p, hsa-miR-451a, hsa-miR-20b-5p, hsa-miR-628-3p, hsa-miR-4643, hsa-miR-382-3p, hsa-miR-130a-3p, hsa-miR-653-5p, hsa-miR-30c-5p, hsa-miR-99a-5p, hsa-miR-200c-3p, hsa-miR-19b-3p,
hsa-miR-186-5p, hsa-miR-148a-3p, hsa-miR-106b-5p, hsa-miR-130b-3p, hsa-miR-16-5p, hsa-miR-652-3p, hsa-miR-615-3p, hsa-miR-518c-3p, hsa-miR-30e-5p, hsa-miR-181a-5p, hsa-miR-9-3p, hsa-miR-301b-3p, hsa-miR-152-3p, hsa-miR-5003-5p, hsa-miR-106a-5p, hsa-miR-185-5p, hsa-miR-301a-3p, hsa-miR-92a-1-5p, hsa-miR-200c-5p, hsa-miR-505-5p, hsa-miR-646, hsa-miR-92b-5p, hsa-miR-6828-3p, hsa-miR-324-5p, hsa-miR-34c-3p,
hsa-miR-744-5p, hsa-miR-21-5p, hsa-miR-330-3p, hsa-miR-19a-3p, hsa-miR-378a-3p, hsa-miR-126-3p, hsa-miR-331-3p, hsa-miR-3666, hsa-miR-4638-3p, hsa-miR-212-3p, hsa-miR-429, hsa-miR-1287-5p, hsa-miR-200b-3p, hsa-miR-708-5p, hsa-miR-550a-3p, hsa-miR-138-5p, hsa-miR-92a-3p, hsa-miR-15a-5p, hsa-miR-184, hsa-miR-671-5p, hsa-miR-6730-5p, hsa-miR-423-3p, hsa-miR-26a-5p, hsa-miR-200a-3p, hsa-miR-29b-3p,
hsa-miR-4295, hsa-miR-221-3p, hsa-miR-30b-5p, hsa-miR-454-3p
